Organism: Homo sapiens
Source: Probes & Drugs

Targets (6):
- CHUK (component of inhibitor of nuclear factor kappa B kinase complex): biochemical pActivity 5.72
- IKBKB (inhibitor of nuclear factor kappa B kinase subunit beta): biochemical pActivity 7.66
- CDK2 (cyclin dependent kinase 2): biochemical pActivity 4.51
- IKBKE (inhibitor of nuclear factor kappa B kinase subunit epsilon): biochemical pActivity 4.92
- BTK (Bruton tyrosine kinase): biochemical pActivity 4.77
- ITK (IL2 inducible T cell kinase): biochemical pActivity 5.04

Compound: PD084529
